# G protein-coupled acetylcholine receptor signaling pathway (GO:0007213)

Organism: Homo sapiens
Source: miEAA, GO Annotations indirect mature

microRNAs (230):
hsa-let-7b-5p, hsa-miR-1-3p, hsa-miR-101-3p, hsa-miR-103a-3p, hsa-miR-106a-5p, hsa-miR-107, hsa-miR-1207-5p, hsa-miR-1227-3p, hsa-miR-1233-5p, hsa-miR-1252-5p, hsa-miR-127-3p, hsa-miR-1277-5p, hsa-miR-128-3p, hsa-miR-1287-5p, hsa-miR-129-5p, hsa-miR-1297, hsa-miR-130a-5p, hsa-miR-132-3p, hsa-miR-133a-3p, hsa-miR-133b, hsa-miR-137-3p, hsa-miR-142-3p, hsa-miR-148a-5p, hsa-miR-153-5p, hsa-miR-155-5p,
hsa-miR-15a-5p, hsa-miR-15b-5p, hsa-miR-16-5p, hsa-miR-17-5p, hsa-miR-181a-5p, hsa-miR-181b-5p, hsa-miR-181c-5p, hsa-miR-181d-5p, hsa-miR-1827, hsa-miR-186-5p, hsa-miR-190a-3p, hsa-miR-194-3p, hsa-miR-195-5p, hsa-miR-196b-5p, hsa-miR-21-5p, hsa-miR-211-3p, hsa-miR-212-3p, hsa-miR-218-5p, hsa-miR-219a-5p, hsa-miR-223-5p, hsa-miR-224-5p, hsa-miR-2278, hsa-miR-2392, hsa-miR-23a-3p, hsa-miR-23b-3p,
hsa-miR-23c, hsa-miR-2467-3p, hsa-miR-25-3p, hsa-miR-26a-5p, hsa-miR-26b-5p, hsa-miR-296-3p, hsa-miR-297, hsa-miR-29b-2-5p, hsa-miR-302a-5p, hsa-miR-302b-5p, hsa-miR-302d-5p, hsa-miR-3064-3p, hsa-miR-30c-5p, hsa-miR-3120-3p, hsa-miR-3130-3p, hsa-miR-3135b, hsa-miR-3138, hsa-miR-3140-3p, hsa-miR-3153, hsa-miR-3163, hsa-miR-32-5p, hsa-miR-324-5p, hsa-miR-335-3p, hsa-miR-335-5p, hsa-miR-338-3p,
hsa-miR-339-5p, hsa-miR-340-5p, hsa-miR-3612, hsa-miR-3613-3p, hsa-miR-363-3p, hsa-miR-3658, hsa-miR-367-3p, hsa-miR-371a-5p, hsa-miR-371b-5p, hsa-miR-372-5p, hsa-miR-373-5p, hsa-miR-3907, hsa-miR-3912-3p, hsa-miR-3922-5p, hsa-miR-3928-3p, hsa-miR-3973, hsa-miR-423-5p, hsa-miR-424-5p, hsa-miR-4262, hsa-miR-4269, hsa-miR-4270, hsa-miR-4311, hsa-miR-4323, hsa-miR-4325, hsa-miR-4428,
hsa-miR-4433a-3p, hsa-miR-4441, hsa-miR-4443, hsa-miR-4445-5p, hsa-miR-4446-5p, hsa-miR-4465, hsa-miR-4510, hsa-miR-4511, hsa-miR-4514, hsa-miR-4520-3p, hsa-miR-4522, hsa-miR-4524b-3p, hsa-miR-4533, hsa-miR-4632-3p, hsa-miR-4639-3p, hsa-miR-4643, hsa-miR-4659a-5p, hsa-miR-4659b-5p, hsa-miR-466, hsa-miR-4668-3p, hsa-miR-4668-5p, hsa-miR-4676-5p, hsa-miR-4690-3p, hsa-miR-4692, hsa-miR-4711-5p,
hsa-miR-4728-3p, hsa-miR-4742-5p, hsa-miR-4753-5p, hsa-miR-4755-5p, hsa-miR-4758-3p, hsa-miR-4768-3p, hsa-miR-4775, hsa-miR-4776-3p, hsa-miR-4782-3p, hsa-miR-4789-3p, hsa-miR-4789-5p, hsa-miR-4795-5p, hsa-miR-493-3p, hsa-miR-497-5p, hsa-miR-5006-3p, hsa-miR-500a-5p, hsa-miR-500b-3p, hsa-miR-501-3p, hsa-miR-501-5p, hsa-miR-5011-5p, hsa-miR-502-3p, hsa-miR-508-3p, hsa-miR-511-3p, hsa-miR-5186, hsa-miR-5190,
hsa-miR-5197-3p, hsa-miR-520g-3p, hsa-miR-520h, hsa-miR-548aa, hsa-miR-548ac, hsa-miR-548ae-3p, hsa-miR-548ah-3p, hsa-miR-548aj-3p, hsa-miR-548am-3p, hsa-miR-548ap-3p, hsa-miR-548aq-3p, hsa-miR-548b-3p, hsa-miR-548bb-3p, hsa-miR-548c-3p, hsa-miR-548d-3p, hsa-miR-548h-3p, hsa-miR-548j-3p, hsa-miR-548t-3p, hsa-miR-548v, hsa-miR-548x-3p, hsa-miR-548z, hsa-miR-5579-3p, hsa-miR-5587-5p, hsa-miR-5589-3p, hsa-miR-5590-5p,
hsa-miR-567, hsa-miR-5685, hsa-miR-5692a, hsa-miR-575, hsa-miR-582-5p, hsa-miR-589-3p, hsa-miR-590-3p, hsa-miR-593-5p, hsa-miR-6079, hsa-miR-6125, hsa-miR-6127, hsa-miR-6129, hsa-miR-6130, hsa-miR-6133, hsa-miR-616-5p, hsa-miR-642a-3p, hsa-miR-642a-5p, hsa-miR-642b-3p, hsa-miR-6499-3p, hsa-miR-650, hsa-miR-6501-3p, hsa-miR-6507-5p, hsa-miR-653-5p, hsa-miR-659-3p, hsa-miR-670-5p,
hsa-miR-6715b-5p, hsa-miR-6733-3p, hsa-miR-6733-5p, hsa-miR-6739-5p, hsa-miR-6754-5p, hsa-miR-6758-5p, hsa-miR-6760-5p, hsa-miR-6766-3p, hsa-miR-6776-5p, hsa-miR-6778-5p, hsa-miR-6794-3p, hsa-miR-6838-5p, hsa-miR-6856-5p, hsa-miR-6867-5p, hsa-miR-6873-5p, hsa-miR-6878-5p, hsa-miR-6885-3p, hsa-miR-6888-5p, hsa-miR-766-5p, hsa-miR-767-5p, hsa-miR-769-5p, hsa-miR-7703, hsa-miR-7847-3p, hsa-miR-8075, hsa-miR-874-5p,
hsa-miR-889-3p, hsa-miR-891a-5p, hsa-miR-92a-3p, hsa-miR-92b-3p, hsa-miR-9500
